# intercellular bridge organization

Organism: Rattus norvegicus
Source: Gene Ontology annotations
Aspect: biological process
Evidence codes: IBA biological aspect of ancestor; IEA electronic annotation; ISO sequence orthology; ISS sequence or structural similarity

A process that is carried out at the cellular level which results in the assembly, arrangement of constituent parts, or disassembly of the intracellular bridge. An intracellular bridge is a direct link between the cytoplasms of sister cells that allows cells to communicate with one another.

Genes annotated directly (2):
- Osgin1 (oxidative stress induced growth inhibitor 1): involved in, IEA; ISO
- Tex14 (testis expressed 14, intercellular bridge forming factor): involved in, IEA; ISS; IBA; ISO

Identifier: GO:0043063
Synonyms: intercellular bridge organisation
Parent terms: is a extracellular structure organization
